vacuolar transport
Mus musculus, Gene Ontology annotations

The directed movement of substances into, out of or within a vacuole.

Identifier: GO:0007034
Parent terms: is a intracellular transport
Child terms with annotated genes: protein targeting to vacuole (54); Golgi to vacuole transport (24); endocytosed protein transport to vacuole (1); lysosomal transport (134); late endosome to vacuole transport (23)
Aspect: biological process
Evidence codes: IBA biological aspect of ancestor; IEA electronic annotation; IMP mutant phenotype

Genes annotated directly (1):
- Vps4b (vacuolar protein sorting 4B): acts upstream of or within, IMP PMID:28675177

Genes annotated directly: involved in, IBA (7):
- Atp6v0d1 (ATPase, H+ transporting, lysosomal V0 subunit D1)
- Atp6v0d2 (ATPase, H+ transporting, lysosomal V0 subunit D2)
- Ccz1 (CCZ1 vacuolar protein trafficking and biogenesis associated)
- Clec16a (C-type lectin domain family 16, member A)
- Vipas39 (VPS33B interacting protein, apical-basolateral polarity regulator, spe-39 homolog)
- Vps41 (VPS41 HOPS complex subunit)
- Vps51 (VPS51 GARP complex subunit)

Genes annotated directly: involved in, IEA (13):
- Ndfip2 (Nedd4 family interacting protein 2)
- Chmp7 (charged multivesicular body protein 7)
- Chmp5 (charged multivesicular body protein 5)
- Chmp6 (charged multivesicular body protein 6)
- Chmp1a (charged multivesicular body protein 1A)
- Chmp1b2 (charged multivesicular body protein 1B2)
- Chmp3 (charged multivesicular body protein 3)
- Ndfip1 (Nedd4 family interacting protein 1)
- Chmp1b (charged multivesicular body protein 1B)
- Chmp4b (charged multivesicular body protein 4B)
- Chmp2b (charged multivesicular body protein 2B)
- Chmp2a (charged multivesicular body protein 2A)
- Chmp4c (charged multivesicular body protein 4C)

Further genes annotated to more specific terms (158):
Arl8a, Mtm1, Ehd3, Stbd1, Becn2, Lyst, Mvb12a, Atg14, Vps28, Vps37a, Gramd1b, Zdhhc19, Rilp, Rhob, Dtx3l, Pcsk9, Sorl1, Wdr72, Osbpl1a, Hspa8, Ate1, Vps35, Vps39, Zdhhc12, Rab34,
Slc17a9, Gprasp1, Prkn, Gnptab, Irgm2, Cln3, Ap3b1, Psap, Kif13a, Ccdc91, Sqstm1, Irgm1, Sptbn5, Vti1b, Ubr4, Lypla1, Vps52, C9orf72, Rab12, Nedd4, Rab7b, Vps18, Pik3r4, M6pr, Sort1,
Trak1, Grn, Fhip1b, Rab7, Mon1a, Tpcn2, Vps37b, Vta1, Atp13a2, Hdac6, Lhcgr, Rufy4, Als2, Lyset, Ncoa4, Hgs, Plekhm1, Vamp7, Bin1, Ap3s1, Slc45a1, Stam, Gga3, Hspa1a, Mon2,
Snx27, Dctn1, Zfyve16, Ndp, Scarb2, Vcp, Ap4m1, Vps53, Smurf1, Vti1a, Vps11, Ubxn6, Vps37c, Trak2, Laptm5, Tsg101, Hook3, Vps8, Pcdhga3, Vps33a, Vps36, Snx32, Ap3m2, Ap3s2, Vps29,
Ap1m2, Tmem106b, Ap1m1, Stx7, Vps37d, Snapin, Gak, Epg5, Arl8b, Ighg2a, Mfsd1, Mgrn1, Snf8, Lipa, Rbsn, Ap2m1, Kcmf1, Lamp2, Vps4a, Becn1, Ap3m1, Ptpn23, Lrp1, Slc30a3, Plekhm2,
Slc30a4, Hook1, Vps25, Slc30a2, Ap3d1, Pik3c3, Aldh7a1, Npc2, Tgfbrap1, Gcc2, Hgsnat, Vps54, Plekhf1, Mon1b, Plekhf2, Stx8, Dennd3, Hook2, Igf2r, Nbr1, Clu, Ankfy1, Npc1, Kat5, Pink1,
Aktip, Lamp1, Snx16, Ap1g1, Vps16, Cdx2, Igtp, Scyl2
